Organism: Homo sapiens
Source: Harmonizome dataset COSMIC Cell Line Gene Mutation Profiles
Set type: cell line
Association: gene-cell line associations by mutation of gene in cell line
Measurement: gene mutation by data aggregation

Genes (491):
A4GNT, ABCA3, ABCB1, ABCC4, ABCC5, ABCF3, ABHD11, ABI3BP, ACIN1, ACY1, ADAM2, ADAM28, ADD2, ADGRA1, ADGRA2, ADGRV1, ADIPOQ, AFF3, AGTR1, AHNAK, AKAP11, AKAP3, ALDH1L1, ALOXE3, AMDHD1,
AMIGO3, ANKHD1, ANKHD1-EIF4EBP3, ANKRD31, ANKRD53, ANLN, ANO2, AP5Z1, AQP7, ARHGAP30, ARHGAP9, ASH1L, ASPM, ATAD2B, ATAD5, ATCAY, ATF6, ATG16L2, ATM, ATP1A2, ATP2B2, ATRN, AXIN1, B4GALNT2, B4GALT3,
BBX, BCLAF1, BMP1, BNIPL, BSX, BTAF1, BZW1, C1GALT1, C1QTNF6, CABP5, CACNA1H, CACNA2D1, CALHM1, CAMKK2, CAND2, CANT1, CBFB, CBLB, CBX4, CCDC18, CCDC191, CCDC61, CCDC7, CCDC86, CD101,
CD300LB, CDC25B, CDHR5, CDR1, CEACAM3, CELSR2, CENPF, CEP104, CEP170B, CEP192, CEP295, CFAP43, CFAP44, CFAP65, CGB7, CHD1L, CHD8, CHRNA9, CHRNB3, CIMIP2A, CLCA2, CLEC11A, CMKLR1, CMYA5, CNTNAP5,
CNTRL, COL12A1, COL1A2, COL9A3, COLGALT1, COX7A2L, CRIP3, CRLF1, CRYGA, CSF3, CTCF, CTTNBP2, CXCR2, CYP4A11, CYP4F12, CYP7A1, CYTL1, DAGLB, DAPK1, DCAF11, DCDC2B, DDX46, DDX59, DENND3, DEPDC5,
DEPDC7, DGKI, DIDO1, DIO3, DLEU1, DMXL1, DOP1A, DPP7, DPP8, DPYSL4, DSCAM, DUSP16, DYTN, EMC1, ENTPD4, EPPK1, EPX, EPYC, ERVFRD-1, ETS2, EVPL, F13B, FAAH2, FAM9B, FARSA,
FAT3, FBXO24, FBXW10B, FCGR1BP, FCGR2A, FCN1, FCRL1, FER, FGD5, FITM1, FLT1, FN1, FNBP1, FNDC1, FOCAD, FOS, FRMPD4, FYCO1, GABARAPL2, GABRR3, GANC, GAPVD1, GCN1, GCNT2, GEMIN4,
GFM2, GGT7, GGTLC2, GJA5, GLI3, GLS, GMIP, GNB2, GNE, GNL2, GOPC, GPR141, GPR179, GRIK3, GSDME, GTF2IRD1, GTF3C5, H3C1, HAUS5, HAX1, HCLS1, HCN2, HDAC4, HDAC5, HERC1,
HERC2, HHLA1, HLA-DRB5, HMGXB3, HNF1A, HNRNPA1P16, HP, HRNR, HYDIN, IBTK, IFI16, IGF1R, IGFL4, IL4I1, ILDR1, ILF2, INHA, INPP5K, INS-IGF2, INSR, INSRR, INTS7, IRAK3, IRS1, ITGA11,
ITGAL, ITPR2, KCNA3, KCNAB2, KCNQ1, KCNV2, KIAA1549, KIT, KLHL10, KRT40, KRT86, KRTAP10-5, KRTAP10-6, KRTAP22-2, KTN1, LAT2, LILRB1, LIPH, LRFN3, LRRC43, LRRK1, LRRK2, LRRTM2, MAP2K7, MAP3K1,
MAP3K4, MCMBP, MCOLN3, MDH1B, MED14, MEGF10, MFAP2, MGRN1, MICALL2, MID1, MMD2, MMP21, MMP28, MRFAP1, MRTFB, MSN, MTMR4, MTUS1, MUC17, MUC2, MUC4, MUC6, MUCL3, MYH2, MYL10,
MYO6, MYOD1, MYOF, MYOM2, N4BP1, NAPSA, NASP, NAT9, NBEAL2, NEDD4, NEK1, NEU4, NFASC, NOL8, NOP2, NOP53, NOS1AP, NOTCH1, NPLOC4, NPM1, NRAS, NRROS, NRXN3, NTRK1, OCIAD1,
OPN4, OR10G8, OR10H4, OR4C16, OR5P3, OR6C68, OR8D1, OR8K1, OR8U1, OSBP2, OTOG, P2RY11, PAEP, PARP4, PCDHA6, PCDHGA12, PCMTD2, PDCD11, PDE4D, PDE4DIP, PDE8A, PDGFC, PDPR, PDS5A, PDXDC1,
PEAK1, PEG3, PEX3, PHC1, PIP5K1C, PKD1, PKD1L1, PKN2, PLA2G4F, PLAA, PLB1, PLCH2, POFUT2, POLG2, POLR3C, POMGNT1, POMT2, POTEC, PPAN-P2RY11, PPEF1, PPIF, PPP3R1, PRAMEF2, PRICKLE1, PRIM2,
PRKCA, PRKCH, PRRC2B, PSEN2, PSMC3IP, PTK7, PTPN12, PUM3, RBP3, RECK, RECQL4, RELN, RETSAT, REXO1, RGPD4, RGS6, RHPN2, RIF1, RNF185, RNF213, RPL13A, RRP7A, RSPH6A, RTN4, RUSC2,
RWDD3, SATB1, SDK1, SEC31B, SELENBP1, SEPHS1, SERPINF2, SETD2, SF1, SLC12A6, SLC22A1, SLC22A14, SLC26A9, SLC45A4, SLC4A11, SLC4A2, SLC5A7, SLC6A20, SLC71A3P, SLC8A2, SLC9A2, SLF1, SLIT1, SMARCA4, SNX8,
SORT1, SPRR2E, SPTB, SSH3, STAG1, STAG2, STK11, STX19, SYDE2, SYNCRIP, SYNE1, SYNE2, TAL2, TBC1D30, TBC1D31, TCFL5, TCHHL1, TECTB, TEKT3, TENM4, TERF2IP, TEX14, TLR1, TMED2, TMEM130,
TMEM132C, TMEM232, TMPRSS9, TMTC1, TNNT3, TNRC6C, TPM3, TPR, TPSAB1, TPX2, TRANK1, TSPAN1, TSPAN11, TTC27, TTC39C, TTN, TXNRD3, UBB, UBL7, UBN1, UFD1, UMODL1, USH2A, USP24, USP25,
USP39, USP40, USP54, USP8, VCAN, VMA12, VPS13A, VPS16, VWA2, WDR18, WDR26, WDR47, WDSUB1, YY1AP1, ZBTB7C, ZDBF2, ZFP36L2, ZFYVE19, ZFYVE26, ZIM2, ZMAT3, ZMYND11, ZNF134, ZNF273, ZNF282,
ZNF365, ZNF366, ZNF383, ZNF407, ZNF490, ZNF502, ZNF544, ZNF554, ZNF630, ZNF729, ZNF763, ZNF77, ZNF83, ZNF93, ZRANB2, ZSCAN2

Set: GAK
cyclin G associated kinase. In all eukaryotes, the cell cycle is governed by cyclin-dependent protein kinases (CDKs), whose activities are regulated by cyclins and CDK inhibitors in a diverse array of mechanisms that involve the control of phosphorylation and dephosphorylation of Ser, Thr or Tyr residues. Cyclins are molecules that possess a consensus domain called the 'cyclin box.' In mammalian cells, 9 cyclin species have been identified, and they are referred to as cyclins A through I. Cyclin G is a direct transcriptional target of the p53 tumor suppressor gene product and thus functions downstream of p53. GAK is an association partner of cyclin G and CDK5. Two transcript variants encoding different isoforms have been found for this gene. [provided by RefSeq, Nov 2013] (NCBI Entrez Gene Database, 2580)
